# isoleucyl-tRNA aminoacylation

Organism: Arabidopsis thaliana
Source: Gene Ontology annotations
Aspect: biological process
Evidence codes: IBA biological aspect of ancestor; IEA electronic annotation

The process of coupling isoleucine to isoleucyl-tRNA, catalyzed by isoleucyl-tRNA synthetase. The isoleucyl-tRNA synthetase is a class-I synthetase. The activated amino acid is transferred to the 2'-OH group of a isoleucine-accetping tRNA. The 2'-O-aminoacyl-tRNA will ultimately migrate to the 3' position via transesterification.

Genes annotated directly (2):
- OVA2 (tRNA synthetase class I (I, L, M and V) family protein): involved in, IEA; IBA
- AT4G10320 (tRNA synthetase class I (I, L, M and V) family protein): involved in, IEA; IBA

Identifier: GO:0006428
Parent terms: is a tRNA aminoacylation for protein translation
